Set: GOBP_MITOCHONDRIAL_FRAGMENTATION_INVOLVED_IN_APOPTOTIC_PROCESS
Species: Homo sapiens
Database: MSigDB 2026.2.Hs, GO biological process
Description: mitochondrial fragmentation involved in apoptotic process
Exact source: GO:0043653

Members (12):
- NPTX1 (neuronal pentraxin 1)
- BAX (BCL2 associated X, apoptosis regulator)
- VPS35 (VPS35 retromer complex component)
- ATG3 (autophagy related 3)
- BNIP3L (BCL2 interacting protein 3 like)
- ERBB4 (erb-b2 receptor tyrosine kinase 4)
- PRKN (parkin RBR E3 ubiquitin protein ligase)
- PTPMT1 (protein tyrosine phosphatase mitochondrial 1)
- CCAR2 (cell cycle and apoptosis regulator 2)
- FIS1 (fission, mitochondrial 1)
- DNM1L (dynamin 1L)
- BNIP3 (BCL2 interacting protein 3)
